Gene set: regulation of mesodermal cell fate specification (GO:0042661)
Species: Caenorhabditis elegans
Database: WormEnrichr library GO Biological Process GeneRIF
Set type: genes linked to the term through PubMed papers that mention both

Genes (9):
ceh-20, ceh-34, fozi-1, let-381, mls-2, pop-1, skn-1, tbx-35, unc-62
